mesothoracic tarsal bristle
Drosophila melanogaster, Alliance of Genome Resources curated wild-type expression

Any microchaeta (FBbt:00005182) that is part of some mesothoracic tarsal segment (FBbt:00004690).

Identifier: FBbt:00004393
Parent terms: is a microchaeta; is a mesothoracic leg mechanosensory bristle; part of mesothoracic tarsal segment

Genes expressed here (1):
- Ir52a (Ionotropic receptor 52a): (adult stage, in situ reporter) PMID:25123314
